Gene list: GOMF_PHOSPHOPROTEIN_PHOSPHATASE_ACTIVITY
Species: Homo sapiens
Database: MSigDB 2026.2.Hs, GO molecular function
Description: phosphoprotein phosphatase activity
Exact source: GO:0004721

Members (173):
ACP1, ACP3, ACP4, BCKDK, CAMK2G, CDC14A, CDC14B, CDC14C, CDC25A, CDC25B, CDC25C, CDKN3, CPPED1, CTDNEP1, CTDP1, CTDSP1, CTDSP2, CTDSPL, CTDSPL2, DLG1, DUSP1, DUSP10, DUSP11, DUSP12, DUSP13A,
DUSP13B, DUSP14, DUSP15, DUSP16, DUSP18, DUSP19, DUSP2, DUSP21, DUSP22, DUSP23, DUSP26, DUSP28, DUSP29, DUSP3, DUSP4, DUSP5, DUSP6, DUSP7, DUSP8, DUSP9, EPM2A, EYA1, EYA2, EYA3, EYA4,
FIG4, HTT, ILKAP, LCK, MDP1, MTM1, MTMR14, MTMR3, MTMR4, MTMR6, MTMR7, MYH3, MYH6, MYH8, PALD1, PDP1, PDP2, PDXP, PGAM5, PGP, PHLPP1, PHLPP2, PHPT1, PP2D1, PPA1,
PPA2, PPEF1, PPEF2, PPM1A, PPM1B, PPM1D, PPM1E, PPM1F, PPM1G, PPM1H, PPM1J, PPM1K, PPM1L, PPM1M, PPM1N, PPP1CA, PPP1CB, PPP1CC, PPP1R3B, PPP1R3C, PPP1R3D, PPP1R3E, PPP2CA, PPP2CB, PPP2R1A,
PPP2R2A, PPP3CA, PPP3CB, PPP3CC, PPP3R1, PPP4C, PPP4R1, PPP5C, PPP6C, PPTC7, PTEN, PTK2, PTP4A1, PTP4A2, PTP4A3, PTPA, PTPDC1, PTPMT1, PTPN1, PTPN11, PTPN12, PTPN13, PTPN14, PTPN18, PTPN2,
PTPN21, PTPN22, PTPN23, PTPN3, PTPN4, PTPN5, PTPN6, PTPN7, PTPN9, PTPRA, PTPRB, PTPRC, PTPRD, PTPRE, PTPRF, PTPRG, PTPRH, PTPRJ, PTPRK, PTPRM, PTPRN2, PTPRO, PTPRQ, PTPRR, PTPRS,
PTPRT, PTPRU, PTPRZ1, RIPK1, RPAP2, SBF1, SSH1, SSH2, SSH3, SSU72, SSU72L1, SSU72L2, SSU72L3, SSU72L4, SSU72L5, SSU72L6, STYXL2, TAB1, TIMM50, TNS2, TPTE, UBASH3B, UBLCP1
